Organism: Homo sapiens
Source: Harmonizome dataset DisGeNET Gene-Phenotype Associations
Set type: phenotype
Association: gene-phenotype associations curated from genetic association studies
Measurement: genetic association by data aggregation from genome-wide association and other genetic association studies

Genes (9):
ERCC2 ERCC3 GTF2E2 GTF2H5 MPLKIP PIGL PTPN11 RNF113A SOS1

Gene list: Low-Set Nipples
Placement of the nipples at a lower than normal location. (Human Phenotype Ontology, HP_0002562)
Link: https://www.disgenet.org/browser/0/1/0/C1836933
